Organism: Homo sapiens
Source: Enrichr library Rare Diseases AutoRIF Gene Lists
Set type: genes associated with a disease
Resource: https://amp.pharm.mssm.edu/geneshot/

Genes (100):
- REN (renin)
- MSC (musculin)
- TG (thyroglobulin)
- CA2 (carbonic anhydrase 2)
- SLC6A4 (solute carrier family 6 member 4)
- CA1 (carbonic anhydrase 1)
- SOX2 (SRY-box transcription factor 2)
- HAP1 (huntingtin associated protein 1)
- MKI67 (marker of proliferation Ki-67)
- AFM (afamin)
- BCR (BCR activator of RhoGEF and GTPase)
- TP53 (tumor protein p53)
- APP (amyloid beta precursor protein)
- FAS (Fas cell surface death receptor)
- MSH2 (mutS homolog 2)
- MTOR (mechanistic target of rapamycin kinase)
- CEL (carboxyl ester lipase)
- JPH3 (junctophilin 3)
- HEBP1 (heme binding protein 1)
- SIRT1 (sirtuin 1)
- HP (haptoglobin)
- PSD (pleckstrin and Sec7 domain containing)
- SNCA (synuclein alpha)
- HMOX1 (heme oxygenase 1)
- HSF1 (heat shock transcription factor 1)
- PPP1R1B (protein phosphatase 1 regulatory inhibitor subunit 1B)
- NFE2L2 (NFE2 like bZIP transcription factor 2)
- DNM1L (dynamin 1L)
- BAD (BCL2 associated agonist of cell death)
- TFAM (transcription factor A, mitochondrial)
- CASP6 (caspase 6)
- TNR (tenascin R)
- PRKN (parkin RBR E3 ubiquitin protein ligase)
- CNTF (ciliary neurotrophic factor)
- CASP8 (caspase 8)
- MSN (moesin)
- ATXN1 (ataxin 1)
- BRCA1 (BRCA1 DNA repair associated)
- GFAP (glial fibrillary acidic protein)
- CREB1 (cAMP responsive element binding protein 1)
- MAPT (microtubule associated protein tau)
- RAN (RAN, member RAS oncogene family)
- PRNP (prion protein (Kanno blood group))
- STAR (steroidogenic acute regulatory protein)
- CD4 (CD4 molecule)
- CASP3 (caspase 3)
- APOE (apolipoprotein E)
- FOS (Fos proto-oncogene, AP-1 transcription factor subunit)
- EGFR (epidermal growth factor receptor)
- SQSTM1 (sequestosome 1)
- TNF (tumor necrosis factor)
- POLE (DNA polymerase epsilon, catalytic subunit)
- LPO (lactoperoxidase)
- HDAC3 (histone deacetylase 3)
- ARC (activity regulated cytoskeleton associated protein)
- C9orf72 (C9orf72-SMCR8 complex subunit)
- SRI (sorcin)
- CDK5 (cyclin dependent kinase 5)
- PTGS2 (prostaglandin-endoperoxide synthase 2)
- FAP (fibroblast activation protein alpha)
- PCNA (proliferating cell nuclear antigen)
- GPI (glucose-6-phosphate isomerase)
- BAX (BCL2 associated X, apoptosis regulator)
- PGD (phosphogluconate dehydrogenase)
- NGF (nerve growth factor)
- CREBBP (CREB binding lysine acetyltransferase)
- MALL (mal, T cell differentiation protein like)
- PTEN (phosphatase and tensin homolog)
- MARCO (macrophage receptor with collagenous structure)
- LIPE (lipase E, hormone sensitive type)
- MYC (MYC proto-oncogene, bHLH transcription factor)
- CHAT (choline O-acetyltransferase)
- UBC (ubiquitin C)
- SOD1 (superoxide dismutase 1)
- GAPDH (glyceraldehyde-3-phosphate dehydrogenase)
- TLE5 (TLE family member 5, transcriptional modulator)
- ZDHHC17 (zDHHC palmitoyltransferase 17)
- SP1 (Sp1 transcription factor)
- RHO (rhodopsin)
- TBP (TATA-box binding protein)
- BECN1 (beclin 1)
- CASP1 (caspase 1)
- HIP1 (huntingtin interacting protein 1)
- ATXN3 (ataxin 3)
- NOS1 (nitric oxide synthase 1)
- PPARGC1A (PPARG coactivator 1 alpha)
- COIL (coilin)
- DLG4 (discs large MAGUK scaffold protein 4)
- PGC (progastricsin)
- AGA (aspartylglucosaminidase)
- BDNF (brain derived neurotrophic factor)
- GDNF (glial cell derived neurotrophic factor)
- GAN (gigaxonin)
- KY (kyphoscoliosis peptidase)
- HTT (huntingtin)
- TAT (tyrosine aminotransferase)
- RASD2 (RASD family member 2)
- ATM (ATM serine/threonine kinase)
- PDE10A (phosphodiesterase 10A)
- PSEN1 (presenilin 1)

Set: Huntington disease
